lower lip
Danio rerio, Alliance of Genome Resources curated wild-type expression

Lip that covers the lower portion of the mouth.

Identifier: ZFA:0005225
Parent terms: is a lip
Aspect: zebrafish anatomy

Genes expressed here (1):
- rltgr (RAMP-like triterpene glycoside receptor): (Larval:Days 7-13, immunohistochemistry) PMID:29044184
